GO term: positive regulation of protein metabolic process
Species: Mus musculus
Database: Gene Ontology annotations
Description: Any process that activates or increases the frequency, rate or extent of the chemical reactions and pathways involving a protein.
Identifier: GO:0051247
Synonyms: positive regulation of cellular protein metabolic process; positive regulation of cellular protein metabolism; positive regulation of protein metabolism; up regulation of cellular protein metabolic process; up regulation of protein metabolic process; up-regulation of cellular protein metabolic process
Parent terms: is a positive regulation of macromolecule metabolic process; is a regulation of protein metabolic process
Regulates: positively regulates protein metabolic process
Child terms with annotated genes: positive regulation of protein modification process (594); positive regulation of granulocyte macrophage colony-stimulating factor production (13); positive regulation of lymphotoxin A production (1); positive regulation of translation (174); positive regulation of protein catabolic process (229); positive regulation of proteolysis (81); positive regulation of hemoglobin biosynthetic process (5); positive regulation of lipoprotein metabolic process (5); positive regulation of amyloid precursor protein catabolic process (27); positive regulation of glycoprotein metabolic process (24); positive regulation of protein maturation (31); positive regulation of amyloid fibril formation (3)
Aspect: biological process
Further genes annotated only to more specific terms: 988
Evidence codes: IEA electronic annotation; IGI genetic interaction; ISO sequence orthology; ISS sequence or structural similarity

Genes annotated directly (6):
- Wfs1 (wolframin ER transmembrane glycoprotein): involved in, ISS; IEA; ISO
- Mtpn (myotrophin): involved in, ISS; ISO
- Map2k5 (mitogen-activated protein kinase kinase 5): involved in, ISO; IEA
- Ptk2b (PTK2 protein tyrosine kinase 2 beta): involved in, ISO; IEA
- Tgfb1 (transforming growth factor, beta 1): involved in, ISS; IEA; ISO
- Chrna7 (cholinergic receptor, nicotinic, alpha polypeptide 7): involved in, IGI with UniProtKB:P05067 (happens during prime adult stage; occurs in hippocampal formation; has input App) PMID:20164328; IGI with UniProtKB:P05067 (happens during prime adult stage; occurs in hippocampal formation; has input Chat; has input App; happens during prime adult stage) PMID:20164328

Genes annotated directly: involved in, IEA (11):
Abca2, Ager, Bag2, Eif2ak4, Il15, Ldlr, Lrrk2, Mtor, Rhbdd1, Traf7, Trim32

Genes annotated directly: involved in, IEA; ISO (8):
- Mapk7 (mitogen-activated protein kinase 7)
- Csf1 (colony stimulating factor 1 (macrophage))
- Inhba (inhibin beta-A)
- Klf2 (Kruppel-like transcription factor 2 (lung))
- Pla2g10 (phospholipase A2, group X)
- Wnt7a (WNT family member 7A)
- Klf4 (Kruppel-like transcription factor 4 (gut))
- Uhrf1 (ubiquitin-like, containing PHD and RING finger domains, 1)

Genes annotated directly: involved in, ISO (4):
Akt1, App, Eif4g1, Mapk8
